Organism: Drosophila melanogaster
Source: Gene Ontology annotations
Aspect: biological process
Evidence codes: IEA electronic annotation; IMP mutant phenotype

Genes annotated directly (2):
- btsz (bitesize): involved in, IMP PMID:16862128
- dlg1 (discs large 1): involved in, IEA

Further genes annotated to more specific terms (46):
- aPKC (atypical protein kinase C)
- arm (armadillo)
- Atpalpha (Na pump alpha subunit)
- baz (bazooka)
- bou (boudin)
- CG15312 (uncharacterized protein)
- CG15449 (uncharacterized protein)
- CG44325 (uncharacterized protein)
- CG9628 (uncharacterized protein)
- cold (coiled)
- Cont (Contactin)
- crb (crumbs)
- crim (crimpled)
- crok (crooked)
- Galphai (G protein alpha subunit i)
- Galphao (G protein alpha subunit o)
- GckIII (Germinal centre kinase III)
- Gli (Gliotactin)
- hoka (hoka)
- kst (karst)
- kune (kune-kune)
- l(2)gl (lethal (2) giant larvae)
- Lac (Lachesin)
- loco (locomotion defects)
- Mcr (Macroglobulin complement-related)
- mesh (mesh)
- moody (moody)
- Nrg (Neuroglian)
- nrv2 (nervana 2)
- Nrx-IV (Neurexin IV)
- Pak (p21-activated kinase)
- par-6 (par-6)
- pasi1 (pasiflora 1)
- pasi2 (pasiflora 2)
- pck (pickel)
- scrib (scribble)
- sdt (stardust)
- shg (shotgun)
- sinu (sinuous)
- Ssk (Snakeskin)
- Tbcd (Tubulin-binding cofactor D)
- Tsf2 (Transferrin 2)
- Tsp2A (Tetraspanin 2A)
- vari (varicose)
- wol (wollknaeuel)
- wun (wunen)

GO term: apical junction assembly
The formation of an apical junction, a functional unit located near the cell apex at the points of contact between epithelial cells composed of the tight junction, the zonula adherens junction and the desmosomes, by the aggregation, arrangement and bonding together of its constituents.
Identifier: GO:0043297
Synonyms: apical junction complex assembly
Parent terms: is a cell-cell junction assembly
Child terms with annotated genes: septate junction assembly (38); zonula adherens assembly (9); bicellular tight junction assembly (1)
